Organism: Homo sapiens
Source: Harmonizome dataset CCLE Cell Line Gene CNV Profiles
Set type: cell line
Association: gene-cell line associations by copy number variation of gene across cell lines
Measurement: copy number variation by microarray

High copy number (7):
LOC441666, RBFOX3, HEATR4, SCLT1, DPP10, NUTM2A-AS1, KIR3DL1

Low copy number (81):
FGFR3, TONSL, TUSC7, HERC2P10, TTTY11, LILRA6, BCL9, HLA-A, SYT2, RBMY3AP, DAZ1, PTPN5, POM121L8P, TSPAN9, CDC73, TMEM175, DGKQ, ADAMTS12, RBMY1A3P, PRKY, AMELY, TBL1Y, TTTY16, SRP54, CSTF2T,
ERBB4, GGT8P, PLXNC1, TMEM63C, OCA2, SPDYE2B, SPDYE2, RASA4, TTTY12, ZNF490, TTTY18, TTTY19, NBPF11, RBMY2EP, PFN1P2, LOC653513, NBPF9, EIF1AY, TTTY10, TXLNGY, BCORP1, RBMY2FP, TTTY5, OCLN, TEC,
TTTY14, NLGN4Y, NLGN4Y-AS1, CLIC5, TMSB4Y, USP9Y, GYG2P1, DCDC2, HCG4B, ZNF623, BTNL8, MIR570, C2CD2, BTNL3, TTTY15, MUC20, RHD, MIR548AI, KDM5D, KRT85, APOD, PDZRN4, MTARC2, SNTG2, LEPROT,
RPS4Y2, LEPR, UGT2B17, CSMD1, EPHA6, VIRMA

Gene set: TE617T
disease: rhabdomyosarcoma (Cell Line Ontology, CLO_0009304)
